coloboma of optic nerve
Xenopus laevis, Alliance of Genome Resources disease annotations

Identifier: DOID:11975
Synonyms: COLOBOMA OF OPTIC DISC; Congenital coloboma of the optic nerve; Morning glory syndrome; Optic nerve coloboma
Parent terms: is a coloboma; is a visual pathway disease
Evidence codes: IEA electronic annotation

Associated genes (2):
- pax6.S (paired box 6 S homeolog): implicated via orthology, IEA based on PAX6 (Hsa)
- pax6.L (paired box 6 L homeolog): implicated via orthology, IEA based on PAX6 (Hsa)
